Organism: Mus musculus
Source: CellMarker 2.0
Tissue: Lung
Condition: normal

Marker genes (9):
- Cd79b (CD79B antigen): experiment (PMID 32531238)
- Ptprc (protein tyrosine phosphatase receptor type C): reported as B220; experiment (PMID 31744834, 35302861)
- Cd79a (CD79A antigen (immunoglobulin-associated alpha)): experiment (PMID 32531238)
- Cd27 (CD27 antigen): experiment (PMID 35322189)
- Cd19 (CD19 antigen): experiment (PMID 32531238, 33599610)
- Pax5 (paired box 5): experiment (PMID 34193535)
- Cd1d1 (CD1d1 antigen): experiment (PMID 35322189)
- Cd22 (CD22 antigen): experiment (PMID 33599610)
- Cd24a (CD24a antigen): experiment (PMID 35322189)

Cell type: B cell, Lung
Cell Ontology: CL:0000236
Papers: Airway G-CSF identifies neutrophilic inflammation and contributes to asthma progression. The European respiratory journal 2019 (PMID 31744834) | Soluble PD-L1 improved direct ARDS by reducing monocyte-derived macrophages. JCI insight 2019 (PMID 31829999) | Macrophage Subpopulation Dynamics Shift following Intravenous Infusion of Mesenchymal Stromal cell. Molecular therapy : the journal of the American Society of Gene Therapy 2020 (PMID 32531238) | Short-term exposure to intermittent hypoxia leads to changes in gene expression seen in chronic pulmonary disease. eLife 2021 (PMID 33599610) | A Bayesian inference transcription factor activity model for the analysis of single-cell transcriptomes. Genome research 2021 (PMID 34193535) | Allergic airway recall responses require IL-9 from resident memory CD4 + T cells. Science immunology 2022 (PMID 35302861) | FoxO1 suppresses IL-10 producing B cell differentiation via negatively regulating Blimp-2 expression and contributes to allergic asthma progression. Mucosal immunology 2022 (PMID 35322189)
